Organism: Homo sapiens
Source: PANTHER Pathway, Enrichment Map gene sets

Genes (1):
- FAAH (fatty acid amide hydrolase)

Pathway: Anandamide_degradation
Identifier: P05728
